microRNA set: NONMMUG014338
Species: Mus musculus
Database: miEAA, NPInter precursor

microRNAs (4):
- mmu-mir-214
- mmu-mir-212
- mmu-mir-375
- mmu-mir-132
